ESR1-21235772-MCF-7-HUMAN
Homo sapiens, Harmonizome dataset ChEA Transcription Factor Targets 2022

Study: PMID:21235772
Set type: transcription factor
Association: target gene-transcription factor associations from low-throughput or high-throughput transcription factor functional studies
Measurement: association by data aggregation

Genes (200):
ABAT, ABCA1, ABCC5, ACOX3, ADORA1, AFAP1L2, ANKRD13D, ARPP19, ARRDC2, ATF3, ATP1B1, ATP2C2, ATP6V0A4, B4GALT1, BANP, BCL3, BMF, BMP7, BTF3P11, C1QTNF6, CA12, CACNG6, CALCR, CALML5, CAPN5,
CAPN8, CBL, CCDC117, CD44, CDCA7, CELSR2, CGN, CHD9, CLCF1, CLDN23, CLDN9, CORO2A, CRABP2, CRISPLD2, CROT, CSRNP1, CTSD, CYP1A1, CYP1B1, DAB2, DCAF4, DCDC2, DENND2C, DHRS2, DHRS3,
DLL1, DNAJB6, DNAJC12, DOK7, DSCAM, EDN1, EFHD1, EFNA1, EFR3B, ELF3, ELOVL6, ENC1, EPHA2, EPS15L1, FAM174B, FGF18, FKBP4, FOXD2, FREM2, FRMD6, FXR1, GAB2, GDF15, GFRA1, GHR,
GINS3, GLA, GLB1L2, GNA14, GOLPH3L, GPHN, GPRC5C, GRAMD1A, GREB1, GRM4, HES1, HOXC13, HS6ST2, HSPB8, ICAM3, IER2, IGFBP4, IL17RB, IRS2, ISG20, JUNB, KIAA0513, KRT13, KRT15, LHX6,
LMCD1, LRRC8E, MACF1, MALL, MAOA, MAPT, MICB, MIDN, MREG, MYB, MYEOV, N4BP3, NAV2, NDRG1, NFIC, NRIP1, NT5C2, OSBPL7, PCSK6, PCTP, PDZK1, PHAX, PHLDB1, PIGB, PKIB,
PKNOX1, PLAC1, PLEKHB2, PLEKHF1, PLEKHH2, PLOD2, PNPLA7, PODXL, PPL, PRKCD, PTP4A2, RAB26, RAB31, RAPGEFL1, RASEF, RBM4, RCAN1, RERG, RET, RND1, RNF207, RPE, RPRM, SALL4, SEMA3E,
SERPINB8, SFXN2, SGK3, SH3BP4, SIK1, SLC16A9, SLC22A23, SLC29A1, SLC2A1, SLC39A8, SLCO2A1, SLIT2, SLITRK4, SNX29, SOX3, SPIRE2, SPRY4, ST3GAL1, STC2, SVIL, SYTL4, TACC1, TDRD1, TFF1, TGFBI,
TGFBRAP1, TIA1, TM4SF1, TMED10, TMEM64, TNFRSF12A, TNS3, TOM1L2, TOP1, TPD52L1, TSC22D3, TUFT1, UBR5, UNC13D, USP10, VAMP5, VASN, VTCN1, VWF, WNT10B, WWP2, XBP1, XRCC5, ZCCHC8, ZNF365
